Organism: Mus musculus
Source: Mouse Genome Informatics, Mammalian Phenotype annotations of single-gene genotypes

Genes whose perturbation gives this phenotype (2):
- Opa1 (OPA1, mitochondrial dynamin like GTPase): Opa1<tm1.1Geno>/Opa1<+> PMID:23250881
- Cfh (complement component factor h): Cfh<tm1.1Song>/Cfh<tm1.1Song> PMID:28057640

Further genes annotated to more specific terms (1):
Stat6

Phenotype: increased creatine level
increase in the amount of the amino acid that is found in muscle tissue of vertebrates as phosphocreatine and supplies energy for muscle contraction when metabolized
Identifier: MP:0010061
Synonyms: increased creatin concentration
Parent terms: is a abnormal creatine level
Child terms with annotated genes: increased circulating creatine level (1)
